Sialadenitis
Homo sapiens, Harmonizome dataset DISEASES Text-mining Gene-Disease Association Evidence Scores 2025

Set type: disease
Association: gene-disease associations from automated text-mining of biomedical literature
Measurement: association by text-mining

Genes (257):
TRIM21, SSB, TNFSF13B, AQP5, CD4, BPIFA2, RO60, SPTAN1, IFNG, CD8A, CXCL13, IL17A, CXCR5, CA6, CA2, IL4, IL10, TG, TNF, IFNA1, LTB, SLC5A5, CRP, PTPRC, IL6,
FOXP3, TRIAP1, IL13, SDC1, IL1B, TGFB1, CD19, LOC102723407, KLK13, IL2, ICOS, LTF, TLR7, CXCR3, TLR3, ANXA11, CD80, CD40, CR2, CD86, STAT4, CLEC4A, IL5, CD5, BCL6,
IRF5, TXLNA, CD27, IL7, CTLA4, CD40LG, LOC102723996, AMY2A, IL18, AICDA, ACE2, SPINK1, CCL19, IL22, H2BC21, RAG1, CXCL9, PRTN3, IL1A, AMY1B, CD68, CXCL10, CCL21, CCR6, ITGAX,
TLR9, CCRL2, PRF1, TNFRSF13C, IFNA2, RAB3D, IFNA17, IFNA13, LTBR, AMY2B, SLAMF7, IFNA7, IFNA14, IFNA10, IFNA16, IFNA8, IFNA21, IFNA6, TNFRSF13B, IFNA5, CD28, FCRL3, IFNA4, TNFRSF25, FAM167A,
HLA-DRB1, FASLG, ICOSLG, CD79A, TLR4, IL21, MME, TLR8, PXDNL, ICAM1, PXDN, FCRL4, SELL, ZBTB8A, MALT1, TPO, CTSS, GZMB, CXCL12, MPO, CD38, ALB, CCL18, BCL2, IL33,
CNOT11, MYD88, B2M, TBX21, BLK, STATH, IL27RA, IFNB1, TNIP1, IRF7, CCR7, ITGAM, IFIH1, CCR9, CSF2, CCL5, VIP, ACE, FCGR3B, GZMA, ID3, CST4, TMPRSS2, RAG2, NFKBIZ,
ACKR2, P2RY2, CA4, TNFAIP3, CCL2, GATA3, STAT3, SPN, AQP1, PDCD1, ENO1, IL7R, CD274, CD163, C3, MX1, EGF, FCGR3A, CXCL8, INS, HLA-DQB1, HTN3, MADCAM1, KRT7, IL21R,
CRTC1, IL17RA, TNFSF4, TLR2, NTAN1, TNFRSF18, CCL11, CXCL11, MUC5B, CD1D, TOR1B, TRAF6, TNFRSF1A, CCL3, PDIK1L, HLA-DQA1, CCL4, CCL20, PLA2G3, IL22RA1, NOD2, GPT, KLK1, BMP6, BANK1,
VCAM1, CASP1, EPSTI1, IL17F, ANO1, PAX5, MUC7, FURIN, STIM1, ICA1, CD276, NFKB1, IL2RA, NCR3, LTA, ACTB, CD44, STAT1, FCGR2B, AIRE, OAS1, TP53, BIRC3, UBR2, CD69,
GAPDH, FRMD4B, BCL10, CD1A, TRIM38, CCR5, SNRNP70, IL23A, CD1E, PIGR, IFI44L, CCR2, CD22, LGALS3, MARCO, SLC12A2, CD1B, RBBP4, DNTT, IL15, NCR3LG1, AXDND1, JUN, NCAM1, TLR1,
MS4A1, BCR, JAK1, CXCR4, CCDC28B, CENPB, PRAMEF25
